proboscis morphogenesis
Drosophila melanogaster, Gene Ontology annotations

The process in which the anatomical structures of the proboscis are generated and organized. The proboscis is the trunk-like extension of the mouthparts on the adult head.

Identifier: GO:0048734
Parent terms: is a animal organ morphogenesis; part of proboscis development
Aspect: biological process
Evidence codes: IMP mutant phenotype

Genes annotated directly (1):
- spdi (split discs): involved in, IMP PMID:21703590
